TODRALAZINE
Homo sapiens, Probes & Drugs

Targets (7):
- AMPC: biochemical pActivity 5.1
- CYP1A2 (cytochrome P450 family 1 subfamily A member 2): biochemical pActivity 5.3
- CYP2D6 (cytochrome P450 family 2 subfamily D member 6 (gene/pseudogene)): biochemical pActivity 4.9
- FBXO3 (F-box protein 3): biochemical pActivity 4.95
- FFP: biochemical pActivity 4.45
- HIF1A (hypoxia inducible factor 1 subunit alpha): biochemical pActivity 5.1
- LMNA (lamin A/C): biochemical pActivity 5.1
